Organism: Homo sapiens
Source: Harmonizome dataset InterPro Predicted Protein Domain Annotations
Set type: protein domain
Association: protein-protein domain associations by sequence similarity to domain signatures
Measurement: association by computational motif search

Genes (16):
GNA11, GNA12, GNA13, GNA14, GNA15, GNAI1, GNAI2, GNAI3, GNAL, GNAO1, GNAQ, GNAS, GNAT1, GNAT2, GNAT3, GNAZ

Set: G protein alpha subunit, helical insertion
Link: https://www.ebi.ac.uk/interpro/entry/IPR011025
